Organism: Homo sapiens
Source: miEAA, miRWalk GO mature

microRNAs (27):
hsa-let-7b-5p, hsa-miR-1-3p, hsa-miR-100-5p, hsa-miR-107, hsa-miR-10b-5p, hsa-miR-124-3p, hsa-miR-137-3p, hsa-miR-155-5p, hsa-miR-16-5p, hsa-miR-182-5p, hsa-miR-183-5p, hsa-miR-186-5p, hsa-miR-192-5p, hsa-miR-193b-3p, hsa-miR-215-5p, hsa-miR-221-3p, hsa-miR-223-3p, hsa-miR-24-3p, hsa-miR-26a-5p, hsa-miR-26b-5p, hsa-miR-34a-5p, hsa-miR-374b-5p, hsa-miR-424-5p, hsa-miR-501-5p, hsa-miR-877-3p,
hsa-miR-940, hsa-miR-96-5p

microRNA set: GO0019079 viral genome replication
